Adaptor related protein complex 1 (AP1)
Homo sapiens, HGNC gene groups

Identifier: HGNC group 1671
Parent terms: subgroup of Adaptor related protein complexes (AP)

Members (8):
- AP1B1 (adaptor related protein complex 1 subunit beta 1)
- AP1G1 (adaptor related protein complex 1 subunit gamma 1)
- AP1G2 (adaptor related protein complex 1 subunit gamma 2)
- AP1M1 (adaptor related protein complex 1 subunit mu 1)
- AP1M2 (adaptor related protein complex 1 subunit mu 2)
- AP1S1 (adaptor related protein complex 1 subunit sigma 1)
- AP1S2 (adaptor related protein complex 1 subunit sigma 2)
- AP1S3 (adaptor related protein complex 1 subunit sigma 3)
